Organism: Rattus norvegicus
Source: Gene Ontology annotations
Aspect: biological process
Evidence codes: IEA electronic annotation; ISO sequence orthology

Genes annotated directly (4):
- Dchs1 (dachsous cadherin-related 1): acts upstream of or within, ISO | involved in, IEA
- Dchs2 (dachsous cadherin-related 2): acts upstream of or within, ISO | involved in, IEA
- Fat4 (FAT atypical cadherin 4): acts upstream of or within, ISO | involved in, IEA
- Six2 (SIX homeobox 2): acts upstream of or within, ISO

GO term: condensed mesenchymal cell proliferation
The multiplication or reproduction of cells, resulting in the expansion of a condensed mesenchymal cell population. A condensed mesenchymal cell population is a population of adherent mesenchymal cells.
Identifier: GO:0072137
Parent terms: is a mesenchymal cell proliferation
